Organism: Candida albicans SC5314
Source: Gene Ontology annotations
Aspect: biological process
Evidence codes: IBA biological aspect of ancestor

Genes annotated directly (1):
- CAALFM_C114330WA (tRNA-5-taurinomethyluridine 2-sulfurtransferase): involved in, IBA

GO term: mitochondrial tRNA wobble position uridine thiolation
The process in which a uridine residue at position 34 in the anticodon of a mitochondrial tRNA is post-transcriptionally thiolated at the C2 position. This process involves transfer of a sulfur from L-cysteine to position C2 by several steps.
Identifier: GO:1990799
Parent terms: is a tRNA wobble position uridine thiolation; is a mitochondrial tRNA wobble uridine modification; is a mitochondrial tRNA thio-modification
